Organism: Homo sapiens
Source: ChEA3 tissue library, prostate
Content: genes co-expressed with the factor in samples of this tissue

Co-expressed genes (300):
ZNF33A ZBTB37 KRABD5 ZNF708 ZNF493 ZNF37A SHPRH CFAP70 ZNF37BP PFN1P2 N4BP2L2 NOTCH2NLA MDM4 ARHGAP12 ZNF562 ZFP14 TVP23C BBIP1 SBF2 ZNF587B ZNF233 DPY19L3 GCC2 ZNF470 ZNF667
ZNF280D BRWD1 SYNJ2BP AC092881.1 CCDC125 TET1 ZNF780B UBN2 ZNF268 TTC3 GK5 MPV17L EPC1 AGO3 PUS7L TEX9 CCDC186 ZNF891 AKR1B15 ZNF85 RP11-1023L17.1 RP11-226E21.4 ATXN3 ZNF43 ZNF621
INSYN2A SMAD2 USF3 SCAF11 PLEKHA5 GOLGB1 ZNF91 ZNF606 ESRRG ZNF528 TAS2R30 TET2 B4GALNT2 BMS1P1 ZNF790 PHC3 NEDD4 NHLRC2 ZNF549 ZNF587 SENP6 RC3H1 TRIM44 DYNAP ERVW-1
ZNF320 ZNF519 MBD5 FRA10AC1 ACADSB ZNF780A NXNL2 AMN1 MFSD1P1 CACNB2 ZNF507 RUFY2 INTS6 ZNF141 PARP11 ODF2L LHFPL5 FGF13 ACSM2A AC109486.1 ELK4 RPAP2 ZNF814 RP11-124L9.2 NOPCHAP1
POU5F2 FAM111A KATNAL2 AL596220.1 TAB3 ZNF675 ASH1L ARL17B ZNF586 SLC25A16 ZNF529 CATSPER2 ZNF559-ZNF177 FAM47E PIAS2 THUMPD1 PDE3B DNAJC24 C12orf76 MYSM1 ZSCAN30 ATF7IP LRP2BP ZNF431 EFCAB13
ZNF616 ZDHHC21 TCTN1 ABCA5 RP11-437B10.1 HTN3 CLN5 RIC3 RP11-455G16.1 N4BP2 PBX1 ZNF480 ZNF417 DNAL1 ZNF776 NME9 ZNF253 ZNF224 TXLNGY ALG11 CEP43 ZNF506 PDE6A ZNF124 ZDHHC15
LPAL2 SPATA6L HOOK3 CCDC7 ZKSCAN1 FRK ZNF670-ZNF695 FSIP2 ATM ANKLE1 AL023806.1 AC074141.3 FAM241A NHLRC3 FAM186A C8orf34 HLA-DQA1 FARP1 ZNF382 SCAI STK33 TUT4 DMAC2L NPAP1 MIPOL1
ZNF793 RAB3IP TIGD1 REV3L ZNF568 ZNF283 ZNF808 PBOV1 RP11-15J10.8 USP6NL NPIPB4 RP11-1264N5.1 PPP1R9A PCMTD1 MPDZ OLA1P3 SLC18A1 PCF11 ZNF721 RBM47 CYB5R4 KANSL1L MYO9A FAM13C NAPG
GPALPP1 PGBD2 LRRN3 ZNF439 MLH3 SFT2D2 ZNF577 MRTFB SYT15 WDPCP KCNE4 LONP2 DIP2C-AS1 SMG1P7 TRIP11 ZBTB44 MED28 NKTR ZNF254 FAM227A ZNF782 TPH2 ACSM2B GPR18 CC2D2A
RP11-142C4.5 SECISBP2L ZNF875 PPIP5K2 PCBD2 VPS13C PCCA ZNF429 BLOC1S6 RGPD6 ZNF418 ZNF200 HTRA4 KYNU ATP9B TRIM33 GSG1 NBPF9 DDHD1 SLC35A3 ZNF611 EFHC1 ASPA CA5B SMG1
KLRD1 LINC02898 C4BPB WHAMMP2 GOLGA2P5 ZNF737 ZNF841 ZNF559 POU2F1 INO80D CTD-2245F17.3 TRDMT1 SLC14A2 TMEM212 THAP6 RP11-9J18.1 RP11-646I6.3 TMEM192 KMT5B ZNF551 ICA1L CYB5R5 RNF169 ETFBKMT ZNF26
ZNF850 FBXL20 KPNA5 ACOT11 GOLGA4 DNAH14 ZNF445 PAPPA ATF7IP2 ZNF548 SPATA31G1 SLC25A27 ABCA9 ATRX FAM221A HERC2P9 CCDC91 ATG2B TMC2 SLC27A5 CPLANE1 CFLAR DNAJC10 AC026248.1 ZNF571

Transcription factor: ZNF33B (zinc finger protein 33B)
